Organism: Canis lupus familiaris
Source: Gene Ontology annotations
Aspect: molecular function
Evidence codes: IBA biological aspect of ancestor; IEA electronic annotation

Genes annotated directly (2):
- HELB: enables, IBA; IEA
- IGHMBP2 (immunoglobulin mu DNA binding protein 2): enables, IEA; IBA

Genes annotated directly: enables, IEA (9):
A0A8I3PIT3, BRIP1, DNA2, ERCC2, PIF1, SETX, TWNK, UPF1, ZGRF1

GO term: 5'-3' DNA helicase activity
Unwinding a DNA helix in the 5' to 3' direction, driven by ATP hydrolysis.
Identifier: GO:0043139
Synonyms: 5' to 3' DNA helicase activity; ATP-dependent 5' to 3' DNA helicase activity; ATP-dependent 5'-3' DNA helicase activity
Parent terms: is a DNA helicase activity
